GO term: protein serine/threonine kinase activity
Species: Escherichia coli K-12
Database: Gene Ontology annotations
Description: Catalysis of the reactions: ATP + protein serine = ADP + protein serine phosphate, and ATP + protein threonine = ADP + protein threonine phosphate.
Identifier: GO:0004674
Parent terms: is a protein kinase activity
Aspect: molecular function
Evidence codes: IBA biological aspect of ancestor; IDA direct assay; IEA electronic annotation

Genes annotated directly (6):
- aceK (isocitrate dehydrogenase kinase/phosphatase): enables, IDA PMID:3112144
- hipA (serine/threonine-protein kinase toxin HipA): enables, IDA PMID:17041039; IDA PMID:24095282; IEA; IBA
- hipH (serine/threonine-protein kinase toxin HipH): enables, IBA
- ppsR (phosphoenolpyruvate synthetase regulatory protein): enables, IEA
- srkA (stress response kinase A): enables, IDA PMID:17302814; IEA; IBA
- yeaG (protein kinase YeaG): enables, IEA
